GO0010259 multicellular organismal aging
Mus musculus, miEAA, miRWalk GO mature

microRNAs (5):
mmu-miR-181a-5p, mmu-miR-203-3p, mmu-miR-301b-3p, mmu-miR-7b-5p, mmu-miR-92a-3p
